Organism: Homo sapiens
Source: Probes & Drugs

Targets (6):
- KMT2A (lysine methyltransferase 2A): biochemical pActivity 4.4
- LMNA (lamin A/C): biochemical pActivity 5.0
- MAPT (microtubule associated protein tau): biochemical pActivity 4.65
- MEN1 (menin 1): biochemical pActivity 4.4
- NPC1 (NPC intracellular cholesterol transporter 1): biochemical pActivity 5.55
- RAB9A (RAB9A, member RAS oncogene family): biochemical pActivity 5.25

Compound: Metanixin
